ANISOTROPINE METHYLBROMIDE
Homo sapiens, DSigDB

Evidence: approved drug, PubChem bioassay activity

Targets (4):
- CHRM1 (cholinergic receptor muscarinic 1)
- CHRM3 (cholinergic receptor muscarinic 3)
- CHRM4 (cholinergic receptor muscarinic 4)
- CHRM5 (cholinergic receptor muscarinic 5)
